Organism: Homo sapiens
Source: miEAA, miRTarBase mature

microRNAs (127):
- hsa-miR-373-3p
- hsa-miR-6890-3p
- hsa-miR-7106-5p
- hsa-let-7g-3p
- hsa-miR-3689a-3p
- hsa-miR-3689c
- hsa-miR-649
- hsa-miR-155-5p
- hsa-miR-939-3p
- hsa-miR-520d-3p
- hsa-miR-6893-5p
- hsa-miR-548d-3p
- hsa-miR-4793-3p
- hsa-miR-873-5p
- hsa-miR-7978
- hsa-miR-6747-3p
- hsa-miR-30b-3p
- hsa-miR-6778-3p
- hsa-miR-508-5p
- hsa-miR-665
- hsa-miR-1343-3p
- hsa-miR-3921
- hsa-miR-301a-5p
- hsa-miR-302a-3p
- hsa-miR-7703
- hsa-miR-5001-3p
- hsa-miR-6783-3p
- hsa-miR-6791-3p
- hsa-miR-3688-3p
- hsa-miR-5584-5p
- hsa-miR-5189-3p
- hsa-miR-940
- hsa-miR-548ac
- hsa-miR-6852-5p
- hsa-miR-6829-3p
- hsa-miR-5583-3p
- hsa-miR-519b-3p
- hsa-miR-6836-3p
- hsa-miR-142-3p
- hsa-miR-302b-3p
- hsa-miR-4638-5p
- hsa-miR-548bb-3p
- hsa-miR-4279
- hsa-miR-4275
- hsa-miR-548h-3p
- hsa-miR-6779-5p
- hsa-miR-3153
- hsa-miR-128-3p
- hsa-miR-149-3p
- hsa-miR-5688
- hsa-miR-320a-3p
- hsa-miR-766-3p
- hsa-miR-7515
- hsa-miR-2276-3p
- hsa-miR-7-1-3p
- hsa-miR-6883-5p
- hsa-miR-192-3p
- hsa-miR-582-3p
- hsa-miR-4284
- hsa-miR-4653-5p
- hsa-miR-3194-3p
- hsa-miR-4722-3p
- hsa-miR-4695-3p
- hsa-miR-6884-5p
- hsa-miR-519a-3p
- hsa-let-7a-2-3p
- hsa-miR-6742-3p
- hsa-miR-660-3p
- hsa-miR-4728-5p
- hsa-miR-485-5p
- hsa-miR-520c-3p
- hsa-miR-6770-5p
- hsa-miR-146a-3p
- hsa-miR-320b
- hsa-miR-122-3p
- hsa-miR-302d-3p
- hsa-miR-520e-3p
- hsa-miR-7160-5p
- hsa-miR-6780a-5p
- hsa-miR-30c-2-3p
- hsa-miR-302e
- hsa-miR-519c-3p
- hsa-miR-30c-1-3p
- hsa-miR-6741-3p
- hsa-miR-6733-5p
- hsa-miR-548z
- hsa-miR-6808-5p
- hsa-miR-320c
- hsa-miR-16-5p
- hsa-miR-3689b-3p
- hsa-miR-552-3p
- hsa-miR-372-3p
- hsa-miR-4661-3p
- hsa-miR-3156-5p
- hsa-miR-23b-5p
- hsa-miR-4649-5p
- hsa-miR-548l
- hsa-miR-495-3p
- hsa-miR-320e
- hsa-miR-4252
- hsa-miR-6739-5p
- hsa-miR-6796-3p
- hsa-miR-302c-3p
- hsa-miR-6799-5p
- hsa-miR-1304-3p
- hsa-miR-4429
- hsa-miR-6729-5p
- hsa-miR-4649-3p
- hsa-miR-520b-3p
- hsa-miR-526b-5p
- hsa-miR-3185
- hsa-miR-1273c
- hsa-miR-23a-5p
- hsa-miR-320d
- hsa-miR-1305
- hsa-miR-4486
- hsa-miR-7-2-3p
- hsa-miR-6785-5p
- hsa-miR-6727-3p
- hsa-miR-520a-3p
- hsa-miR-8076
- hsa-miR-6788-5p
- hsa-miR-301b-5p
- hsa-miR-1273h-5p
- hsa-miR-3973
- hsa-miR-1976
- hsa-miR-3154

microRNA set: ARL10
